# hsa-miR-3977

Organism: Homo sapiens
Source: Harmonizome dataset TargetScan Predicted Conserved microRNA Targets
Set type: microRNA
Association: target gene-microRNA associations predicted using conserved miRNA seed sequences
Measurement: association by computational motif search

Genes (426):
LOC200726 PAQR9 PALLD NDUFAF5 PHF20 PCSK6 NLGN1 RRAGD PKNOX1 NRSN1 WIF1 CACNA1B IER5 HDAC2 NR3C2 RBM48 CPNE8 PHTF1 CANX HOXA5 WWP2 UGP2 ASF1A VPS39 EPHA5
SH3BGR TOR1AIP2 MAGOHB GPCPD1 RAB33B VCF1 UBE2D1 CCR3 FBXO47 CDKN1B NCAM2 LRRC8A EPB41L3 PTCH1 RAVER2 VPS13C GPR26 STK3 ABCG5 ZNF146 IFT38 GRSF1 FAM120C RYR2 GABPB1
GSE1 MCTS1 TENT2 ACSL5 LEAP2 SMIM15 LYSMD3 UHMK1 CCSER2 CORIN CRACD AVEN GZF1 RALGAPB RAB11B PLEKHA2 RAD54B SMU1 HTR5A NUCKS1 KCNJ13 AHSA2P FBXW2 UBLCP1 TNRC6B
LMO3 BCL7A C9orf40 ENC1 AGO1 GJB7 CTNND1 OCLN ETV1 ADRB1 SYF2 WASF2 MID2 SMIM10 BPNT2 C7 PDS5A DHX40 FDFT1 C18orf32 GCSH SMIM13 TASOR RPL17-C18orf32 MAP3K3
SRGAP3 ZRANB2 HS6ST3 PALS2 CRIPT LETMD1 LEP PPFIA1 CNTLN MIER1 KITLG ARHGAP20 RHOQ ARID5B DENND6A CDH5 ESRRA ALCAM RBFOX2 RAPGEF5 SLC6A15 PRKG1 NAPG CLINT1 SOAT1
PDAP1 PAPLN BEND3 CUL4B ACOT13 TPST1 ZC3H6 STRIP2 ZBTB33 SAR1B NEDD4 ACVR1C QSER1 PABIR1 SFMBT1 SPRED2 ZNF518A SSH2 ATP8A2 DDX3X RICTOR NSD2 NR2C2 ADCY7 NLGN4Y
MYORG RET MYO5B NEGR1 ADGRB3 SMARCAD1 NAP1L3 WBP11 BTBD7 RGMA SMC1A SPTLC2 STXBP1 ADAMTS2 SPIN1 ZNF260 HYCC2 NUDT10 SNAPIN TSHZ3 PGAP1 STN1 CDH11 SLC25A43 NANOS1
DCUN1D4 MSL1 TAB2 KAT6B SNTB1 NUFIP1 LNX2 RASSF3 WNT5A TCF7L2 RPP30 MTFR1L NLK UBP1 NFASC MAP1B RUBCN SAMD8 FUT9 PRKCA SGCB PCDH7 CTDSPL SULF1 PCSK1N
TRIM9 NFIA KCNQ5 FOXO3 LCOR ZMYND8 NKX2-8 KIAA0825 TRAPPC14 PCDH10 HNRNPD PPP1R3A HCFC2 TOMM70 TMEM50B KY IKBKE LMLN ZNF277 LPAR1 LAMC1 SLC38A1 WDR26 RIMS3 TGFB2
FKBP5 BAG4 ABHD17A DCP1A USP32 TADA2B C3orf80 DLC1 PDCD4 EPHA3 SPATA18 SHISA6 CDIN1 ARHGEF7 CUX1 SH3BP5 BMPR2 ST8SIA1 GNG3 WSB1 DOLPP1 LRIG1 GNL3L RIMKLA UPF1
ZMYM2 NDFIP1 SNCA LRATD2 KPNA4 MAP2K4 RHEB RGS7BP FAM222B CLASP1 MEGF10 TNS4 GFPT1 CDV3 ST3GAL3 PLA2G3 RNF38 TSC22D2 RNF220 PALM2AKAP2 CYP26B1 PTGDS TRABD2B ARFGEF3 KIAA1549
TRMT9B MED14 TSTD3P DPYSL3 STK4 CNOT6 TMEM164 TIGIT UBE2H HIVEP2 MEGF11 LYST KIF3B BAHD1 SGCZ GPR85 ZNF148 CASK FZD3 SHISA9 FAM8A1 ZFHX3 ZBTB7B PKM RBM15B
GPR137C ASH1L ZFP91 BRPF3 NEUROD2 PDGFRB TMEM200B FOXN3 ANKRD52 FOXM1 MARVELD2 C3orf70 MYT1L ELAVL1 GABRB2 NFYB SCRT2 FBXL20 GXYLT1 MXRA7 SPTBN1 ZMAT3 DNM3 ADCY9 UPF3A
DMXL2 SLC16A9 RIMS1 ARCN1 RAB3B SCAI DGKE PSEN1 ABLIM1 GCSAM GTPBP10 ZEB2 MAP4K4 APBB1 CREB5 CLCC1 ENTPD7 TMEM63C ZBTB5 JMY CFL1 BICD2 VCAN ATXN1 DCTD
AGAP1 CC2D1B CPD CPM MMP24 MLXIP ELOVL7 CNNM4 SPRY3 PDE4D TMEM135 MOB1B SMARCA5 CSRNP3 NAA50 OSTM1 CTDNEP1 GSK3B SAMTOR NLGN2 KLF3 PTPN14 PDE4A RETREG3 TRPS1
FOXP4 C5orf63 EHD3 DLGAP2 TBL1XR1 SLC31A1 VMA21 PHF6 MTMR3 SLC8A1 SH3PXD2A SORL1 UBE2K TM4SF18 CREBL2 DYRK1A WWTR1 TBC1D20 WDR82 TPRG1 ANKH ADGRL1 BSN ZNF286A PPP1R3B
ZNF286B ZNF853 POPDC1 SYT1 HIPK2 ZNF445 HLCS SLC6A17 TP53INP2 ADCY1 PRKAA2 SNX27 INO80D HDAC4 MAPK1 DBT RUNX2 PCGF3 C11orf87 AFF4 DDHD1 ZBTB41 SYNCRIP BACH1 GRHL2
NFIB

Link: http://www.targetscan.org/cgi-bin/targetscan/vert_70/targetscan.cgi?mirg=hsa-miR-3977
